B cell activation involved in immune response
Rattus norvegicus, Gene Ontology annotations

The change in morphology and behavior of a mature or immature B cell during an immune response, resulting from exposure to a mitogen, cytokine, chemokine, cellular ligand, or an antigen for which it is specific.

Identifier: GO:0002312
Parent terms: is a lymphocyte activation involved in immune response; is a B cell activation
Child terms with annotated genes: mature B cell differentiation involved in immune response (34); B cell proliferation involved in immune response (6); isotype switching (22)
Aspect: biological process
Evidence codes: IBA biological aspect of ancestor; ISO sequence orthology

Genes annotated directly (1):
- Ifnb1 (interferon beta 1): involved in, IBA; ISO

Genes annotated directly: involved in, IBA (9):
Ifne, LOC120103158, Ifna4l1, Ifna4, LOC120103159, Ifna5, Ifnk, Gpr183, Ifna1

Further genes annotated to more specific terms (60):
Abl1, Ada, Adam10, Aicda, Batf, Bcl3, C10h17orf99, Ccr6, Cd180, Cd19, Cd40lg, Cdh17, Cmtm7, Dll1, Dock10, Dock11, Enpp1, Ercc1, Exo1, Exosc3, Exosc6, Gapt, Hspd1, Il21, Il6,
Irf8, Itfg2, Itm2a, Jmjd1c, Lfng, Lgals1, Lgals8, Lig4, Mfng, Mlh1, Msh2, Msh6, Muc19, Nbn, Nfkbiz, Nkx2-3, Notch2, Pcyt1a, Phf14, Plcg2, Plcl2, Pou2af1, Ptk2b, Rag2, Rnf168,
Rnf8, Sanbr, Spi1, St3gal1, Stat3, Swap70, Taok3, Tlr4, Ung, Xrcc4
